Compound: PD179114
Species: Homo sapiens
Database: Probes & Drugs

Targets (5):
- ACHE (acetylcholinesterase (Yt blood group)): biochemical pActivity 7.52
- BCHE (butyrylcholinesterase): biochemical pActivity 5.16
- CHRNA4 (cholinergic receptor nicotinic alpha 4 subunit): biochemical pActivity 4.85
- CHRNA7 (cholinergic receptor nicotinic alpha 7 subunit): biochemical pActivity 4.24
- CHRNB2 (cholinergic receptor nicotinic beta 2 subunit): biochemical pActivity 4.85
